intercellular bridge organization
Bos taurus, Gene Ontology annotations

A process that is carried out at the cellular level which results in the assembly, arrangement of constituent parts, or disassembly of the intracellular bridge. An intracellular bridge is a direct link between the cytoplasms of sister cells that allows cells to communicate with one another.

Identifier: GO:0043063
Synonyms: intercellular bridge organisation
Parent terms: is a extracellular structure organization
Aspect: biological process
Evidence codes: IBA biological aspect of ancestor; IEA electronic annotation; ISS sequence or structural similarity

Genes annotated directly (2):
- TEX14 (testis expressed 14, intercellular bridge forming factor): involved in, IEA; ISS; IBA
- A0ACM8Q8X2: involved in, IEA
